Organism: Homo sapiens
Source: DoRothEA, low-confidence levels D and E
Confidence scale: A (highest, curated) to E (lowest, predicted from motifs or co-expression)

Confidence E, positive mode of regulation (145):
- VANGL1 (VANGL planar cell polarity protein 1)
- CLCN3 (Cl-/H+ antiporter 3)
- GAL3ST4 (galactose-3-O-sulfotransferase 4)
- GAPT (GRB2 binding adaptor protein, transmembrane)
- GPX8 (glutathione peroxidase 8 (putative))
- LEO1 (LEO1 component of Paf1/RNA polymerase II complex)
- GNG2 (G protein subunit gamma 2)
- PRIM2 (DNA primase subunit 2)
- SAMD9 (sterile alpha motif domain containing 9)
- NIPSNAP1 (nipsnap homolog 1)
- FAM111B (FAM111 trypsin like peptidase B)
- FRMD6 (FERM domain containing 6)
- ZBTB14 (zinc finger and BTB domain containing 14)
- DENND2D (DENN domain containing 2D)
- RFC5 (replication factor C subunit 5)
- OPRL1 (opioid related nociceptin receptor 1)
- NUDT11 (nudix hydrolase 11)
- CEP41 (centrosomal protein 41)
- TBC1D31 (TBC1 domain family member 31)
- IDH1 (isocitrate dehydrogenase (NADP(+)) 1)
- CYB561 (cytochrome b561)
- PAQR5 (progestin and adipoQ receptor family member 5)
- OAS1 (2'-5'-oligoadenylate synthetase 1)
- ATG4C (autophagy related 4C cysteine peptidase)
- C1orf74 (chromosome 1 open reading frame 74)
- PDCL (phosducin like)
- SLC67A2 (solute carrier family 67 member 2)
- AARS2 (alanyl-tRNA synthetase 2, mitochondrial)
- MCM2 (minichromosome maintenance complex component 2)
- METTL25 (methyltransferase like 25)
- STAM2 (signal transducing adaptor molecule 2)
- KIFAP3 (kinesin associated protein 3)
- TPMT (thiopurine S-methyltransferase)
- RINL (Ras and Rab interactor like)
- CNOT10 (CCR4-NOT transcription complex subunit 10)
- PHC2 (polyhomeotic homolog 2)
- SLC44A3 (solute carrier family 44 member 3)
- GCNT1 (glucosaminyl (N-acetyl) transferase 1)
- LLGL1 (LLGL scribble cell polarity complex component 1)
- APOBEC3G (apolipoprotein B mRNA editing enzyme catalytic subunit 3G)
- TRIM5 (tripartite motif containing 5)
- RNASEL (ribonuclease L)
- CSK (C-terminal Src kinase)
- NUP210 (nucleoporin 210)
- EXOC6 (exocyst complex component 6)
- FER (FER tyrosine kinase)
- FIGNL1 (fidgetin like 1)
- APOBEC3F (apolipoprotein B mRNA editing enzyme catalytic subunit 3F)
- EVA1C (eva-1 homolog C)
- RAD51D (RAD51 paralog D)
- RAB7B (RAB7B, member RAS oncogene family)
- IFIH1 (interferon induced with helicase C domain 1)
- FAABTP (fatty acid amide binding transmembrane protein)
- ANKEF1 (ankyrin repeat and EF-hand domain containing 1)
- NAAA (N-acylethanolamine acid amidase)
- MAP3K1 (mitogen-activated protein kinase kinase kinase 1)
- C9orf85 (chromosome 9 open reading frame 85)
- FMO4 (flavin containing dimethylaniline monoxygenase 4)
- COMMD8 (COMM domain containing 8)
- FUNDC1 (FUN14 domain containing 1)
- HENMT1 (HEN methyltransferase 1)
- PAPSS1 (3'-phosphoadenosine 5'-phosphosulfate synthase 1)
- BRI3BP (BRI3 binding protein)
- TAF1A (TATA-box binding protein associated factor, RNA polymerase I subunit A)
- NAP1L2 (nucleosome assembly protein 1 like 2)
- MSH2 (mutS homolog 2)
- NCKAP5 (NCK associated protein 5)
- TMOD3 (tropomodulin 3)
- CCDC7 (coiled-coil domain containing 7)
- RBL1 (RB transcriptional corepressor like 1)
- TM7SF3 (transmembrane 7 superfamily member 3)
- ATP2C1 (ATPase secretory pathway Ca2+ transporting 1)
- COG4 (component of oligomeric golgi complex 4)
- GINS1 (GINS complex subunit 1)
- MTBP (MDM2 binding protein)
- CENPK (centromere protein K)
- TRAM1L1 (translocation associated membrane protein 1 like 1)
- ITGA2 (integrin subunit alpha 2)
- DCK (deoxycytidine kinase)
- DSCC1 (DNA replication and sister chromatid cohesion 1)
- INTS7 (integrator complex subunit 7)
- POLH (DNA polymerase eta)
- HACD3 (3-hydroxyacyl-CoA dehydratase 3)
- NVL (nuclear VCP like)
- TBC1D8B (TBC1 domain family member 8B)
- SLC35D4 (solute carrier family 35 member D4)
- NME6 (NME/NM23 nucleoside diphosphate kinase 6)
- NIBAN3 (niban apoptosis regulator 3)
- EHD3 (EH domain containing 3)
- DCPS (decapping enzyme, scavenger)
- DOP1B (DOP1 leucine zipper like protein B)
- TTC5 (tetratricopeptide repeat domain 5)
- ZNF561 (zinc finger protein 561)
- AP1S1 (adaptor related protein complex 1 subunit sigma 1)
- FCRL1 (Fc receptor like 1)
- CCDC167 (coiled-coil domain containing 167)
- SLC15A2 (solute carrier family 15 member 2)
- PLA2R1 (phospholipase A2 receptor 1)
- CSRNP3 (cysteine and serine rich nuclear protein 3)
- ACTR3C (actin related protein 3C)
- SCRN3 (secernin 3)
- TLR10 (toll like receptor 10)
- TMEM14A (transmembrane protein 14A)
- PAFAH2 (platelet activating factor acetylhydrolase 2)
- PRRC1 (proline rich coiled-coil 1)
- EPHB3 (EPH receptor B3)
- ECT2 (epithelial cell transforming 2)
- DENR (density regulated re-initiation and release factor)
- SLC39A10 (solute carrier family 39 member 10)
- SPAG1 (sperm associated antigen 1)
- SLC35B4 (solute carrier family 35 member B4)
- DCLRE1A (DNA cross-link repair 1A)
- IKBKE (inhibitor of nuclear factor kappa B kinase subunit epsilon)
- GLI2 (GLI family zinc finger 2)
- SMYD2 (SET and MYND domain containing 2)
- GLCE (glucuronic acid epimerase)
- CFAP20DC (CFAP20 domain containing)
- KLHL9 (kelch like family member 9)
- EHHADH (enoyl-CoA hydratase and 3-hydroxyacyl CoA dehydrogenase)
- NMNAT1 (nicotinamide nucleotide adenylyltransferase 1)
- BRCA1 (BRCA1 DNA repair associated)
- SKP2 (S-phase kinase associated protein 2)
- CAND2 (cullin associated and neddylation dissociated 2 (putative))
- ZNF681 (zinc finger protein 681)
- TEC (tec protein tyrosine kinase)
- GFPT1 (glutamine--fructose-6-phosphate transaminase 1)
- FERRY3 (FERRY endosomal RAB5 effector complex subunit 3)
- NXT2 (nuclear transport factor 2 like export factor 2)
- CARNMT1 (carnosine N-methyltransferase 1)
- BANK1 (B cell scaffold protein with ankyrin repeats 1)
- TMEM154 (transmembrane protein 154)
- OAS2 (2'-5'-oligoadenylate synthetase 2)
- OSBPL10 (oxysterol binding protein like 10)
- SLC35A5 (solute carrier family 35 member A5)
- GSTCD (glutathione S-transferase C-terminal domain containing)
- SRD5A1 (steroid 5 alpha-reductase 1)
- PPIC (peptidylprolyl isomerase C)
- GALNT11 (polypeptide N-acetylgalactosaminyltransferase 11)
- BTBD10 (BTB domain containing 10)
- HEATR6 (HEAT repeat containing 6)
- CNPY4 (canopy FGF signaling regulator 4)
- TCF19 (transcription factor 19)
- VSTM5 (V-set and transmembrane domain containing 5)
- TFCP2 (transcription factor CP2)
- ZFP64 (ZFP64 zinc finger protein)

Transcription factor: ZNF860 (zinc finger protein 860)
